# guanyl ribonucleotide binding

Organism: Homo sapiens
Source: Harmonizome dataset GO Molecular Function Annotations 2025
Set type: molecular function
Association: gene-molecular function associations from curated gene annotations
Measurement: association by literature curation

Interacting selectively and non-covalently with a guanyl ribonucleotide, any compound consisting of guanosine esterified with (ortho)phosphate or an oligophosphate at any hydroxyl group on the ribose moiety. (Gene Ontology, GO_0032561)

Genes (233):
ARL8A ARL5B RAB5A RIT2 RRAS RAB9A RAB42 GNL3 ARL14 RAB14 EIF2B2 IRGQ EEF1A1 RAB8A RAB2A TSR1 RAB5B CNGB1 GIMAP7 RAB29 TUBB8B LANCL2 RABL6 RASL12 RAB8B
RAN TUBA3E ARL4D MIURF MTG2 TUBB8 GNAT1 ERAS RAB2B RHOJ ARFRP1 RRAGA TUBD1 REM1 TUBA1B DNM1 ARL3 DNM2 LRRK2 RND1 ANXA6 GNAQ RRAGB ATL3 BMS1
RALA MPPED2 GNA14 REM2 PDE10A TUBG2 RAB1B RHOT1 THG1L SEPTIN6 RAB17 PCK1 SEPTIN4 ADSS1 TRIM23 RAB4A RAB39A RHOV RAP2A RALB ARL2 RAB33B RAB21 RHOC RANBP17
ATL2 ARL4A ARF6 ARL6 RAB11A RAB4B GTPBP2 CNGA1 RASEF ARF3 TUBA8 SEPHS1 RHOU RHOH RAP1B TUBB2A RHOG RAB9B ARHGEF5 RAB27A NOA1 GNA11 RRAGD SRP54 GBP2
TUBA1A NCOA3 EIF5B TUBAL3 RNASE1 RAB39B RND3 VTA1 ADSS2 DRG2 PDE11A RERG RAB38 RAB30 RNF112 GTPBP4 RHOT2 RHEBL1 ARL11 RAP1A TUBB6 MFHAS1 ARF1 GNAT2 GBP7
RRAS2 ARFIP2 TUBB RAB25 RIGI RAB35 DIRAS2 TUBA3D HRAS MRAS AGAP2 RHEB GTPBP10 NMUR2 NRAS TUBB4B TUBE1 RAB44 ARL5A GBP4 GNAI1 ARL8B DYNC1LI1 GNL2 DIRAS3
DIRAS1 RHOQ RAB12 AKR1B10 RAP2B RAB37 PDE5A TUBA1C CNGB3 CNGA4 LSG1 INSR ARL17B CNGA2 RABL3 RAB36 SCG5 GNA15 RHOB RHOBTB2 RHOF RAB3B GCH1 PIP4K2B CDC42
RAB22A STING1 GMNN RAC2 ARF4 TUBB4A GRID1 RAB33A RRAGC NME2 TUFM RAB5C TUBA3C RAB13 GNAI3 GRID2 ATL1 RAPGEF2 RAB43 RAP2C TUBB2B RAB28 RAB18 NME1 RAB26
RAB6A IFT27 ARL5C GBP6 RAB27B SEPTIN12 MX2 CPLANE2 GBP1 RAB32 LOC107984156 ARL4C TUBB3 MMAA TUBG1 RRAD RAB10 TUBA4A ARF5 PDE2A GNL1 SLC19A1 BCL11B RND2 RHOA
GBP5 CRACR2A RAB34 CNGA3 RAB7A RAB31 TGM2 RHOBTB1

Link: http://amigo.geneontology.org/amigo/term/GO:0032561
